Organism: Mus musculus
Source: Gene Ontology annotations
Aspect: biological process
Evidence codes: IMP mutant phenotype

Genes annotated directly (1):
- Ift80 (intraflagellar transport 80): acts upstream of or within, IMP PMID:34871331

Further genes annotated to more specific terms (7):
Ddb1, Dynlt1b, Hacd3, Stat1, Stau1, Tbc1d20, Vapb

GO term: regulation by virus of viral protein levels in host cell
Any virus-mediated process that modulates the levels of viral proteins in a cell.
Identifier: GO:0046719
Synonyms: regulation of viral protein levels
Parent terms: is a regulation of viral process; is a regulation of biological quality
Child terms with annotated genes: intracellular transport of viral protein in host cell (1); negative regulation by virus of viral protein levels in host cell (2); positive regulation by virus of viral protein levels in host cell (4)
